GO term: galactosylceramidase activity
Species: Gallus gallus
Database: Gene Ontology annotations
Description: Catalysis of the reaction: D-galactosyl-N-acylsphingosine + H2O = D-galactose + N-acylsphingosine.
Identifier: GO:0004336
Parent terms: is a glycosylceramidase activity
Aspect: molecular function
Evidence codes: IBA biological aspect of ancestor; IEA electronic annotation

Genes annotated directly (4):
- LOC107050229 (glucosylceramidase-like): enables, IEA
- GALC (galactosylceramidase): enables, IEA; IBA
- GBA2 (glucosylceramidase beta 2): enables, IEA
- LOC107049673 (glucosylceramidase-like): enables, IEA
